# H3255

Organism: Homo sapiens
Source: Harmonizome dataset Sanger Dependency Map Cancer Cell Line Proteomics
Set type: cell line
Association: gene-cell line associations by differential expression of genes across cell lines
Measurement: protein expression by mass spectrometry

cell line derived from Non-Small Cell Lung Carcinoma Unknown (Cell Model Passports, SIDM00046)

Higher abundance (100):
ACAD8 ACP2 ACSS2 ADGRF5 AKR1C4 APMAP ARSA C6orf120 CEACAM6 CLPTM1L CNOT12 CPD CRLF1 CTSC CTSD CXorf38 CYB5A CYB5R1 DHCR24 DHCR7 DHRS7 DHX40 EGFR EIF2B1 EPHB4
ESYT2 EVPL FAM174A FAM186A FAM3C FAM8A1 FUCA1 FUT8 G6PD GGT5 GUSB HINT2 HIP1 IRF2BPL ISCA2 ITFG1 KCNN4 KIAA0319L KIF7 LEMD2 LGMN LOC105371061 LPCAT1 MED25 MGAT1
MUC1 NAMPT NAPSA NEU1 NPC1 NPC2 NT5C3A OGDH OS9 OXCT1 PAXBP1 PBXIP1 PDE1C PDIA4 PDSS2 PHLDB2 PLXNB2 PNKP PPP2R5C PPP4C PRSS8 PSPH PTGS2 RAB27A REEP6
SDF2L1 SEC62 SGSH SLC12A9 SLC35B2 SLIT1 SMPDL3B SSBP1 STOM SUMF2 SYTL1 TMED10 TMED4 TMEM41B TMX1 TOM1 TOR2A TSPAN13 TSPAN3 TSPAN6 TXNRD2 USP15 VN1R110P VTI1B WARS2

Lower abundance (99):
ABCF3, ACOT7, AKR1C1, ARID1B, ARL2BP, ATG3, BSG, C15orf40, C19orf47, CBX4, CCDC106, CCDC71, CD320, CDCA2, CDCA3, CDCA8, CDK1, CEL, CLASP1, COA1, COX19, CPPED1, DAPK3, DCTN3, DENND10,
EHD2, EXOSC5, FECH, FMR1, FUNDC2, GEMIN4, GNL3L, GPATCH8, GSTP1, HLA-F, INCENP, JMJD6, KIF11, KIF22, KLC2, KPNA7, LAMTOR4, LCP1, LGALS1, LOC100653005, LRRC27, MECP2, MICAL1, MMAB, MUC3A,
NFKB2, NIPSNAP3A, NOP10, NRM, NSMCE4A, NYAP1, PALS2, PCNT, PDE12, PDK1, PDZD8, PEBP1, PHAX, PIN1, POLR2A, POLR2E, PPM1F, PRMT3, PSMB10, QSOX2, RBM19, RCN1, RNF7, RPL36AP9, RSU1,
SAMD1, SCAND3, SERF2, SERPINA1, SIRT1, SMC1B, SMIM8, SMYD3, SNX15, SUGP2, SYNE3, SYNPO, TAF4, TBCE, TECPR1, TEX264, TIMCC, TMT1A, TRIM59, TSC22D1, TUBGCP2, UBAP1, UTP23, WDR74

Link: https://cellmodelpassports.sanger.ac.uk/passports/SIDM00046
